Plasmodium brasilianum: curated Gene Ontology annotations
Source: UniProt-GOA
Evidence codes: ISS sequence or structural similarity

cytoplasm (cellular component, GO:0005737)
- CSP (Circumsporozoite protein): located in, ISS

plasma membrane (cellular component, GO:0005886)
- CSP: located in, ISS
